Organism: Homo sapiens
Source: CellMarker 2.0
Tissue: Intestine
Condition: Colorectal Cancer

Marker genes (2):
- FAP (fibroblast activation protein alpha): experiment (PMID 34035230)
- ACTA2 (actin alpha 2, smooth muscle): experiment (PMID 34883119)

Cell type: Cancer-associated fibroblast, Intestine, Colorectal Cancer
Papers: Colorectal cancer cell intrinsic fibroblast activation protein alpha binds to Enolase1 and activates NF-κB pathway to promote metastasis. Cell death & disease 2021 (PMID 34035230) | The Origin and Contribution of Cancer-Associated Fibroblasts in Colorectal Carcinogenesis. Gastroenterology 2021 (PMID 34883119)
